chordoid glioma
Homo sapiens, Alliance of Genome Resources disease annotations

A high grade glioma that is characterized by the presence of epithelioid cells which express GFAP, and mucinous stroma which contains lymphoplasmacytic infiltrates.

Identifier: DOID:3774
Synonyms: chordoid glioma of 3rd ventricle; chordoid glioma of third ventricle; third ventricle chordoid glioma
Parent terms: is a brain glioma; is a cerebral ventricle cancer
Evidence codes: IAGP association of genotype and phenotype

Associated genes (1):
- PRKCA (protein kinase C alpha): implicated, IAGP PMID:29476136
